mmu-miR-344c-5p
Mus musculus, DIANA-TarBase v9

Targets supported by HITS-CLIP (12):
- Fastkd5 (FAST kinase domains 5)
- Ftsj3 (FtsJ RNA 2'-O-methyltransferase 3)
- Fnip1 (folliculin interacting protein 1)
- Nup50 (nucleoporin 50)
- Sbno1 (strawberry notch 1)
- Cry2 (cryptochrome circadian regulator 2)
- Rab12 (RAB12, member RAS oncogene family)
- Gm20716 (predicted gene 20716)
- Ywhag (tyrosine 3-monooxygenase/tryptophan 5-monooxygenase activation protein, gamma polypeptide)
- Zfp629 (zinc finger protein 629)
- Adnp (activity-dependent neuroprotective protein)
- Smc1a (structural maintenance of chromosomes 1A)
